# MP0005499 abnormal olfactory system

Organism: Mus musculus
Source: Enrichr library MGI Mammalian Phenotype Level 3
Set type: genes associated with a phenotype

Genes (38):
- Acsm4 (acyl-CoA synthetase medium-chain family member 4)
- Aqp3 (aquaporin 3)
- Ascl1 (achaete-scute family bHLH transcription factor 1)
- B3gnt2 (UDP-GlcNAc:betaGal beta-1,3-N-acetylglucosaminyltransferase 2)
- Bbs1 (Bardet-Biedl syndrome 1)
- Bbs4 (Bardet-Biedl syndrome 4)
- Casp3 (caspase 3)
- Casp9 (caspase 9)
- Chrd (chordin)
- Cyp2g1 (cytochrome P450, family 2, subfamily g, polypeptide 1)
- Dkk1 (dickkopf WNT signaling pathway inhibitor 1)
- Dlx5 (distal-less homeobox 5)
- E2f4 (E2F transcription factor 4)
- Ebf2 (early B cell factor 2)
- Eno2 (enolase 2, gamma neuronal)
- Foxg1 (forkhead box G1)
- Fst (follistatin)
- Gbx2 (gastrulation brain homeobox 2)
- Gdf11 (growth differentiation factor 11)
- Gli3 (GLI-Kruppel family member GLI3)
- Gsc (goosecoid homeobox)
- Hes1 (hes family bHLH transcription factor 1)
- Hesx1 (homeobox gene expressed in ES cells)
- Hhex (hematopoietically expressed homeobox)
- Htt (huntingtin)
- Itgb4 (integrin beta 4)
- Mkks (McKusick-Kaufman syndrome)
- Ndst1 (N-deacetylase/N-sulfotransferase (heparan glucosaminyl) 1)
- Or2b4 (olfactory receptor family 2 subfamily B member 4)
- Otx2 (orthodenticle homeobox 2)
- Pax6 (paired box 6)
- Pou2f1 (POU domain, class 2, transcription factor 1)
- Six1 (sine oculis-related homeobox 1)
- Six3 (sine oculis-related homeobox 3)
- Tcof1 (treacle ribosome biogenesis factor 1)
- Wt (waltzer-type)
- Zeb1 (zinc finger E-box binding homeobox 1)
- Zfp423 (zinc finger protein 423)
